Organism: Mus musculus
Source: singleCellBase
Tissue: Brain

Markers, PMID 32650816 (1):
- Dlx6os1 (distal-less homeobox 6, opposite strand 1)

Cell type: Mirgrating interneuron, Brain
Papers: DISC:a highly scalable and accurate inference of gene expression and structure for single-cell transcriptomes using semi-supervised deep learning
